Set: negative regulation of locomotion (GO:0040013)
Species: Caenorhabditis elegans
Database: WormEnrichr library GO Biological Process AutoRIF
Set type: genes linked to the term through PubMed papers that mention both

Genes (36):
- ced-10 (Ras-related protein ced-10)
- daf-16 (Forkhead box protein O)
- dat-1 (Sodium-dependent dopamine transporter)
- dop-1 (Dopamine receptor 1)
- egl-17 (uncharacterized protein)
- egl-43 (Zinc finger protein egl-43)
- F46C5.9 (WD_REPEATS_REGION domain-containing protein)
- fos-1 (Transcription factor fos-1)
- gap-1 (C2 domain-containing protein;GTPase Activating Protein family;Ras GTPase-activating protein gap-1)
- gap-2 (Ras GTPase-activating protein gap-2)
- gap-3 (Ras-GAP domain-containing protein;SH2 domain-containing protein)
- gar-2 (G-protein coupled receptors family 1 profile domain-containing protein;Muscarinic acetylcholine receptor gar-2)
- gbb-1 (G-protein coupled receptors family 3 profile domain-containing protein;Gamma-aminobutyric acid type B receptor subunit 1)
- ina-1 (Integrin alpha ina-1)
- let-60 (Ras protein let-60)
- lig-4 (DNA ligase IV)
- mig-15 (Serine/threonine-protein kinase mig-15)
- mig-2 (Ras-related C3 botulinum toxin substrate 1;Signal recognition particle protein)
- mig-38 (Abnormal cell migration protein 38)
- mom-5 (Protein mom-5)
- mpk-1 (Mitogen-activated protein kinase mpk-1)
- nck-1 (NCK (Non-Catalytic region of tyrosine Kinase) adaptor protein family)
- ocr-2 (Ion transport domain-containing protein)
- osm-9 (Ion transport domain-containing protein)
- pac-1 (GTPase-activating protein pac-1;PH domain-containing protein;Rho-GAP domain-containing protein)
- rde-4 (DRBM domain-containing protein)
- rho-1 (Ras-like GTP-binding protein rhoA)
- sem-4 (Spalt-like protein sem-4)
- skn-1 (BZIP domain-containing protein;Protein skinhead-1)
- tax-6 (Serine/threonine-protein phosphatase 2B catalytic subunit)
- tln-1 (FERM domain-containing protein;I/LWEQ domain-containing protein;Talin central domain-containing protein)
- unc-103 (Cyclic nucleotide-binding domain-containing protein;Potassium voltage-gated channel unc-103)
- unc-13 (Phorbol ester/diacylglycerol-binding protein unc-13;Protein kinase C)
- unc-5 (Netrin receptor unc-5)
- unc-6 (Netrin unc-6)
- unc-73 (CRAL-TRIO domain-containing protein;DH domain-containing protein;Rho guanine nucleotide exchange factor 26;Triple functional domain protein)
